CENPT (centromere protein T)
Homo sapiens, ChEA3 tissue library, skin

Content: genes co-expressed with the factor in samples of this tissue

Co-expressed genes (300):
KIFC2, ACAP3, SH3GLB2, SEPTIN5, FAM193B, TMEM259, TNK2, ANAPC2, ANO8, CLASRP, ULK3, SNRNP70, PPFIA3, ATG9B, ENGASE, SGSM2, ABHD17A, KMT2B, MIB2, ARHGAP33, ANO9, KAT2A, TAF1C, PLEKHN1, ACADVL,
ULK1, TEPSIN, MAPK8IP3, D2HGDH, ZMIZ2, GIGYF1, EPHB6, ZNF316, SPSB3, MAP3K6, HDAC10, RAB40C, CDC42BPG, TELO2, NGEF, RHOT2, PPP1R12C, NEURL4, LDB1, MIGA2, RALGDS, CXXC1, WASH6P, PNPLA7, LENG8,
INTS11, ZSWIM8, DNM2, CARMIL3, ZNF512B, LMNTD2, ATG16L2, KIFC3, CAPN15, HIP1R, CAMSAP3, MAPRE3, RAPGEFL1, NPEPL1, REXO1, CPSF1, PLEKHG5, TMEM184A, HS3ST6, NAPA, DGCR2, NISCH, MNMIP1, EML3, MINK1,
ZFTRAF1, SIN3B, TBC1D3L, MAN2C1, TYK2, GRK2, DUS1L, PPP6R2, C1orf159, INO80E, EFNA3, CC2D1A, IL17RC, TOM1L2, PHRF1, SRRT, FBRS, HGS, EXOC3, RP11-5A19.5, INPP5J, CEP170B, EDC4, CDHR1, CYP4F12,
NKD2, LTBP4, SCRIB, FAM229A, ARHGEF10L, WASH3P, MST1P2, PFKL, WASH2P, USP20, CLUH, E4F1, PLD2, VIPR1, AP5Z1, DCAF15, CALCOCO1, PTOV1, ZBTB7B, PLA2G4F, NPIPA1, TUBGCP6, TBC1D9B, TMEM175, TAOK2,
NPIPB3, LTB4R2, BICDL2, SLC27A4, INPPL1, DVL3, FOXN1, TSNARE1, LZTR1, KCTD15, TRABD, ASAP3, HR, SACK1G, ZNF276, FBF1, CIC, QTRT1, FBXL6, AZGP1P1, MBD6, TMEM79, FZR1, ZDHHC8, RAB24,
PIEZO1, EVPL, LORICRIN, WASH7P, MAEA, PNPLA2, AKT2, NUMA1, CES4A, PKD1, USF2, STARD3, GAK, SCAP, LYNX1, CALML5, CRIP2, MAP1LC3A, LMF2, BNIPL, KRT78, ARFGAP1, DMKN, CYP4F22, SUN2,
SBF1, PHETA1, ATF6B, APBB3, ATN1, AKAP8L, SEPTIN8, PPP1R16A, SGSM3, ESPN, ATG2A, PLXNB1, JMJD7-PLA2G4B, ARHGEF4, DCST2, FGFR3, PILRB, DUOXA1, EPS8L2, RPS6KB2, NBEAL2, UBTF, CLPTM1, TOM1, RAB11B,
BAG6, PCNX3, NXF1, BRF1, MAP2K7, LRRC45, KLHL17, SYMPK, SRSF5, TRMT2A, RTEL1-TNFRSF6B, NDOR1, MATCAP1, SRRM2, PPP1R13L, SLURP1, MAU2, TAF6L, AKAP17A, SH2B1, MAPK7, STRN4, ARHGAP40, PIDD1, FURIN,
FO538757.1, ACIN1, RP11-2C24.9, LTB4R, PLA2G4B, CACTIN, GNB2, WASHC1, PKP3, NOXA1, ARHGEF1, RANGAP1, FHIP2B, GAS2L1, ZDHHC18, RNF126, MYO18A, IRF3, RARG, GLI4, CDC37, PICK1, ANKRD35, KDM5C, MED25,
SF3A2, RECQL5, TRAPPC14, PLEKHH3, ASPG, FHIP1B, CPSF7, CHTF18, STK11, LIME1, THEM5, GNA11, ARHGAP39, MARK2, CSNK1G2, TNFRSF25, DLGAP4, TNFRSF18, DGKZ, DOT1L, KLK11, SEMA6C, CASKIN2, TBC1D3B, WIZ,
FAAP100, GTPBP6, PRR12, PER1, NRBP2, HSF1, AP1G2, ALOXE3, GPS1, MED24, PRKD2, WDTC1, DHX38, USP5, BRD1, DUS3L, ATG4D, RAB1B, PPP2R3B, RP11-231C14.4, CYTH2, SBNO2, PRKACA, DOCK6, TPPP3
